# EIF2B3

Organism: Homo sapiens
Source: Enrichr library BioPlex 2017
Set type: proteins that physically interact with the named protein or belong to its complex
Resource: http://bioplex.hms.harvard.edu/

Genes (22):
SYT1, NECTIN4, ECH1, FZD10, OPN3, GYPB, CA14, UXS1, SPN, P2RX4, EIF2B1, PACC1, EIF2B2, CD70, SIGLECL1, CD4, HTR2C, VTI1B, EPHA1, STX12, PTGER3, GPR183
